mitochondrial nucleoid
Xenopus tropicalis, Gene Ontology annotations

The region of a mitochondrion to which the DNA is confined.

Identifier: GO:0042645
Parent terms: is a nucleoid; is a intracellular membraneless organelle; part of mitochondrial matrix
Aspect: cellular component
Evidence codes: IBA biological aspect of ancestor; IEA electronic annotation; ISS sequence or structural similarity

Genes annotated directly (5):
- poldip2 (polymerase (DNA-directed), delta interacting protein 2): is active in, IBA
- ssbp1 (single-stranded DNA binding protein 1, mitochondrial): located in, IEA | is active in, IBA
- tefm (transcription elongation factor, mitochondrial): located in, IEA | is active in, IBA
- tfam (transcription factor A, mitochondrial): located in, IEA | is active in, IBA
- uqcc2 (ubiquinol-cytochrome c reductase complex assembly factor 2): located in, ISS; IEA

Genes annotated directly: located in, IEA (8):
atad3a, elac2, clpx, supv3l1, trmt10c, polg, twnk, dhx30
